GO term: transcription coregulator binding
Species: Candida tropicalis MYA-3404
Database: Gene Ontology annotations
Description: Binding to a transcription coregulator, a protein involved in regulation of transcription via protein-protein interactions with transcription factors and other transcription regulatory proteins. Cofactors do not bind DNA directly, but rather mediate protein-protein interactions between regulatory transcription factors and the basal transcription machinery.
Identifier: GO:0001221
Parent terms: is a transcription factor binding
Aspect: molecular function
Evidence codes: IEA electronic annotation

Genes annotated directly (1):
- SLA1 (cytoskeletal protein-binding protein): enables, IEA
